cellular potassium ion transport
Homo sapiens, Harmonizome dataset GO Biological Process Annotations 2015

The directed movement of potassium (K) ions into, out of, or within a cell. (Gene Ontology, GO_0071804)

Link: http://amigo.geneontology.org/amigo/term/GO:0071804
Set type: biological process

Genes (127):
- ATP1A1 (ATPase Na+/K+ transporting subunit alpha 1)
- KCNE1 (potassium voltage-gated channel subfamily E regulatory subunit 1)
- KCNT1 (potassium sodium-activated channel subfamily T member 1)
- KCNJ12 (potassium inwardly rectifying channel subfamily J member 12)
- KCND1 (potassium voltage-gated channel subfamily D member 1)
- HCN1 (hyperpolarization activated cyclic nucleotide gated potassium channel 1)
- KCNH8 (potassium voltage-gated channel subfamily H member 8)
- KCNC1 (potassium voltage-gated channel subfamily C member 1)
- REST (RE1 silencing transcription factor)
- KCNG3 (potassium voltage-gated channel modifier subfamily G member 3)
- ATP1A2 (ATPase Na+/K+ transporting subunit alpha 2)
- KCNG2 (potassium voltage-gated channel modifier subfamily G member 2)
- KCNG4 (potassium voltage-gated channel modifier subfamily G member 4)
- KCNK6 (potassium two pore domain channel subfamily K member 6)
- CCT8L2 (chaperonin containing TCP1 subunit 8 like 2)
- KCNAB2 (potassium voltage-gated channel subfamily A regulatory beta subunit 2)
- KCNH2 (potassium voltage-gated channel subfamily H member 2)
- KCNA6 (potassium voltage-gated channel subfamily A member 6)
- KCNA1 (potassium voltage-gated channel subfamily A member 1)
- KCNH3 (potassium voltage-gated channel subfamily H member 3)
- CNGB3 (cyclic nucleotide gated channel subunit beta 3)
- KCNE2 (potassium voltage-gated channel subfamily E regulatory subunit 2)
- KCNC2 (potassium voltage-gated channel subfamily C member 2)
- KCNE3 (potassium voltage-gated channel subfamily E regulatory subunit 3)
- KCNK13 (potassium two pore domain channel subfamily K member 13)
- SLC9A8 (solute carrier family 9 member A8)
- ABCC9 (ATP binding cassette subfamily C member 9)
- KCNT2 (potassium sodium-activated channel subfamily T member 2)
- ABCC8 (ATP binding cassette subfamily C member 8)
- ATP1B1 (ATPase Na+/K+ transporting subunit beta 1)
- ATP1B2 (ATPase Na+/K+ transporting subunit beta 2)
- KCNJ14 (potassium inwardly rectifying channel subfamily J member 14)
- KCNS1 (potassium voltage-gated channel modifier subfamily S member 1)
- KCNJ8 (potassium inwardly rectifying channel subfamily J member 8)
- KCNQ1 (potassium voltage-gated channel subfamily Q member 1)
- HPN (hepsin)
- KCNE5 (potassium voltage-gated channel subfamily E regulatory subunit 5)
- MTMR6 (myotubularin related protein 6)
- HCN4 (hyperpolarization activated cyclic nucleotide gated potassium channel 4)
- KCNIP3 (potassium voltage-gated channel interacting protein 3)
- KCNK2 (potassium two pore domain channel subfamily K member 2)
- ATP1B3 (ATPase Na+/K+ transporting subunit beta 3)
- KCNIP4 (potassium voltage-gated channel interacting protein 4)
- KCNIP2 (potassium voltage-gated channel interacting protein 2)
- KCNAB3 (potassium voltage-gated channel subfamily A regulatory beta subunit 3)
- KCNS2 (potassium voltage-gated channel modifier subfamily S member 2)
- KCNV1 (potassium voltage-gated channel modifier subfamily V member 1)
- KCNQ3 (potassium voltage-gated channel subfamily Q member 3)
- ATP1A3 (ATPase Na+/K+ transporting subunit alpha 3)
- KCNH6 (potassium voltage-gated channel subfamily H member 6)
- KCNA2 (potassium voltage-gated channel subfamily A member 2)
- CNGB1 (cyclic nucleotide gated channel subunit beta 1)
- KCNK3 (potassium two pore domain channel subfamily K member 3)
- KCNMB3 (potassium calcium-activated channel subfamily M regulatory beta subunit 3)
- KCNJ4 (potassium inwardly rectifying channel subfamily J member 4)
- TMEM38A (transmembrane protein 38A)
- KCNIP1 (potassium voltage-gated channel interacting protein 1)
- KCNN3 (potassium calcium-activated channel subfamily N member 3)
- KCNH4 (potassium voltage-gated channel subfamily H member 4)
- KCNK7 (potassium two pore domain channel subfamily K member 7)
- KCNJ15 (potassium inwardly rectifying channel subfamily J member 15)
- KCNJ13 (potassium inwardly rectifying channel subfamily J member 13)
- KCNU1 (potassium calcium-activated channel subfamily U member 1)
- KCNK1 (potassium two pore domain channel subfamily K member 1)
- KCNMB2 (potassium calcium-activated channel subfamily M regulatory beta subunit 2)
- KCND3 (potassium voltage-gated channel subfamily D member 3)
- AQP1 (aquaporin 1 (Colton blood group))
- KCNJ9 (potassium inwardly rectifying channel subfamily J member 9)
- KCNE4 (potassium voltage-gated channel subfamily E regulatory subunit 4)
- CNGA3 (cyclic nucleotide gated channel subunit alpha 3)
- KCNMB1 (potassium calcium-activated channel subfamily M regulatory beta subunit 1)
- KCNK15 (potassium two pore domain channel subfamily K member 15)
- KCNA5 (potassium voltage-gated channel subfamily A member 5)
- TRPM5 (transient receptor potential cation channel subfamily M member 5)
- KCNJ6 (potassium inwardly rectifying channel subfamily J member 6)
- KCNAB1 (potassium voltage-gated channel subfamily A regulatory beta subunit 1)
- KCNJ1 (potassium inwardly rectifying channel subfamily J member 1)
- TMEM38B (transmembrane protein 38B)
- KCNH7 (potassium voltage-gated channel subfamily H member 7)
- KCNQ5 (potassium voltage-gated channel subfamily Q member 5)
- KCNN1 (potassium calcium-activated channel subfamily N member 1)
- KCNK12 (potassium two pore domain channel subfamily K member 12)
- KCNG1 (potassium voltage-gated channel modifier subfamily G member 1)
- KCNJ3 (potassium inwardly rectifying channel subfamily J member 3)
- KCNC4 (potassium voltage-gated channel subfamily C member 4)
- FXYD4 (FXYD domain containing ion transport regulator 4)
- PKD2L1 (polycystin 2 like 1, transient receptor potential cation channel)
- KCNB1 (potassium voltage-gated channel subfamily B member 1)
- KCNJ10 (potassium inwardly rectifying channel subfamily J member 10)
- KCNH5 (potassium voltage-gated channel subfamily H member 5)
- KCNC3 (potassium voltage-gated channel subfamily C member 3)
- SLC9A7 (solute carrier family 9 member A7)
- CNGA2 (cyclic nucleotide gated channel subunit alpha 2)
- KCNA3 (potassium voltage-gated channel subfamily A member 3)
- KCNN4 (potassium calcium-activated channel subfamily N member 4)
- KCNN2 (potassium calcium-activated channel subfamily N member 2)
- P2RY12 (purinergic receptor P2Y12)
- KCNK17 (potassium two pore domain channel subfamily K member 17)
- KCNMA1 (potassium calcium-activated channel subfamily M alpha 1)
- KCNH1 (potassium voltage-gated channel subfamily H member 1)
- HCN3 (hyperpolarization activated cyclic nucleotide gated potassium channel 3)
- CNGA4 (cyclic nucleotide gated channel subunit alpha 4)
- KCNA4 (potassium voltage-gated channel subfamily A member 4)
- KCNK4 (potassium two pore domain channel subfamily K member 4)
- KCNK5 (potassium two pore domain channel subfamily K member 5)
- KCNK18 (potassium two pore domain channel subfamily K member 18)
- KCNF1 (potassium voltage-gated channel modifier subfamily F member 1)
- KCNA7 (potassium voltage-gated channel subfamily A member 7)
- HTR3A (5-hydroxytryptamine receptor 3A)
- KCNK9 (potassium two pore domain channel subfamily K member 9)
- KCNJ2 (potassium inwardly rectifying channel subfamily J member 2)
- KCNS3 (potassium voltage-gated channel modifier subfamily S member 3)
- KCNK16 (potassium two pore domain channel subfamily K member 16)
- PKD2 (polycystin 2, transient receptor potential cation channel)
- KCNJ11 (potassium inwardly rectifying channel subfamily J member 11)
- KCNV2 (potassium voltage-gated channel modifier subfamily V member 2)
- KCNQ4 (potassium voltage-gated channel subfamily Q member 4)
- KCNK10 (potassium two pore domain channel subfamily K member 10)
- KCNJ16 (potassium inwardly rectifying channel subfamily J member 16)
- KCND2 (potassium voltage-gated channel subfamily D member 2)
- HCN2 (hyperpolarization activated cyclic nucleotide gated potassium and sodium channel 2)
- KCNB2 (potassium voltage-gated channel subfamily B member 2)
- KCNQ2 (potassium voltage-gated channel subfamily Q member 2)
- CNGA1 (cyclic nucleotide gated channel subunit alpha 1)
- KCNMB4 (potassium calcium-activated channel subfamily M regulatory beta subunit 4)
- KCNJ5 (potassium inwardly rectifying channel subfamily J member 5)
- KCNA10 (potassium voltage-gated channel subfamily A member 10)
